Phenotype: abnormal axon extension
Species: Mus musculus
Database: Mouse Genome Informatics, Mammalian Phenotype annotations of single-gene genotypes
Description: abnormality in the ability of an axon to exhibit long distance growth of a single axon process from a neuron cell body involved in cellular development
Identifier: MP:0003651
Synonyms: abnormal axon elongation; abnormal axon outgrowth
Parent terms: is a abnormal axon guidance
Child terms with annotated genes: delayed axon extension (8)

Genes whose perturbation gives this phenotype (65):
- Vamp7 (vesicle-associated membrane protein 7): Vamp7<tm1.1Aha>/Vamp7<tm1.1Aha> PMID:21740490; Vamp7<tm1.1Aha>/Y PMID:21740490
- Ptprs (protein tyrosine phosphatase receptor type S): Ptprs<tm1Mtr>/Ptprs<tm1Mtr> PMID:12932447
- Lrrk2 (leucine-rich repeat kinase 2): Lrrk2<tm1Mjfa>/Lrrk2<tm1Mjfa> PMID:20850369
- Auts2 (autism susceptibility candidate 2): Auts2<tm1.2Mhos>/Auts2<tm1.2Mhos> PMID:25533347
- Gphn (gephyrin): Gphn<tm1Jrs>/Gphn<tm1Jrs> PMID:15689563
- Pex10 (peroxisomal biogenesis factor 10): Pex10<m1Nisw>/Pex10<m1Nisw> PMID:25176044
- Tbc1d24 (TBC1 domain family, member 24): Tbc1d24<tm1b(EUCOMM)Hmgu>/Tbc1d24<+> PMID:30335140
- Robo1 (roundabout guidance receptor 1): Robo1<tm1.1Ljr>/Robo1<tm1.1Ljr> PMID:16690755
- Ngfr (nerve growth factor receptor (TNFR superfamily, member 16)): Ngfr<tm1Jae>/Ngfr<tm1Jae> PMID:18032673; Ngfr<tm1Jae>/Ngfr<tm1Jae> PMID:15647357; Ngfr<tm1Jae>/Ngfr<+> PMID:18032673; 1 more
- Gap43 (growth associated protein 43): Gap43<tm1Kmr>/Gap43<tm1Kmr> PMID:10430954
- Arfgef1 (ARF guanine nucleotide exchange factor 1): Arfgef1<Gt(CSH465)Byg>/Arfgef1<Gt(CSH465)Byg> PMID:28414797
- Basp1 (brain abundant, membrane attached signal protein 1): Basp1<tm1Crni>/Basp1<tm1Crni> PMID:10871284
- Prokr2 (prokineticin receptor 2): Prokr2<tm1Api>/Prokr2<tm1Api> PMID:16537498
- Mapt (microtubule-associated protein tau): Mapt<tm1Hnd>/Mapt<tm1Hnd> PMID:11228161; Mapt<tm1(MAPT)Vln>/Mapt<tm1(MAPT)Vln> PMID:17341679
- Avil (advillin): Avil<tm2(cre)Fawa>/Avil<tm2(cre)Fawa> PMID:30126982
- Gpm6a (glycoprotein m6a): Gpm6a<tm1.1Tahi>/Gpm6a<tm1.1Tahi> PMID:21714103
- Dpysl3 (dihydropyrimidinase-like 3): Dpysl3<Gt(IST14728H3)Tigm>/Dpysl3<Gt(IST14728H3)Tigm> PMID:25225289
- Unc5d (unc-5 netrin receptor D): Unc5d<tm1Kln>/Unc5d<tm1Kln> PMID:21673655
- Sh2d3c (SH2 domain containing 3C): Sh2d3c<tm1.1Ebp>/Sh2d3c<tm1.1Ebp> PMID:20881139
- Zbtb18 (zinc finger and BTB domain containing 18): Zbtb18<tm1Haok>/Zbtb18<tm1Haok> PMID:23395638
- Mmp24 (matrix metallopeptidase 24): Mmp24<tm1Otin>/Mmp24<tm1Otin> PMID:19805319
- Megf8 (multiple EGF-like-domains 8): Megf8<tm1.1Ddg>/Megf8<tm1.1Ddg> PMID:24052814
- Pak4 (p21 (RAC1) activated kinase 4): Pak4<tm1Amin>/Pak4<tm1Amin> PMID:14517283
- Ntrk2 (neurotrophic tyrosine kinase, receptor, type 2): Ntrk2<tm2.1Tes>/Ntrk2<tm2.1Tes> PMID:23064382
- Cpeb4 (cytoplasmic polyadenylation element binding protein 4): Cpeb4<tm1a(EUCOMM)Wtsi>/Cpeb4<tm1a(EUCOMM)Wtsi> PMID:27381259
- Musk (muscle, skeletal, receptor tyrosine kinase): Musk<tm1.1Vwi>/Musk<tm2Vwi> PMID:18718936; Musk<tm1.2Ics>/Musk<tm1.2Ics> PMID:25810523
- Ngef (neuronal guanine nucleotide exchange factor): Ngef<tm1Meg>/Ngef<tm1Meg> PMID:15848799
- Kif20b (kinesin family member 20B): Kif20b<magoo>/Kif20b<magoo> PMID:28359322
- Rtn4r (reticulon 4 receptor): Rtn4r<tm1.1Pado>/Rtn4r<tm1.1Pado> PMID:18411262
- Efhd1 (EF hand domain containing 1): Efhd1<em1Wei>/Efhd1<em1Wei> PMID:32414840
- Gdap1 (ganglioside-induced differentiation-associated-protein 1): Gdap1<tm1.2Geno>/Gdap1<tm1.2Geno> PMID:25860513
- Klf7 (Kruppel-like transcription factor 7 (ubiquitous)): Klf7<tm1Rmz>/Klf7<tm1Rmz> PMID:15964824
- P2ry2 (purinergic receptor P2Y, G-protein coupled 2): P2ry2<tm1Bhk>/P2ry2<tm1Bhk> PMID:16365320
- Nefh (neurofilament, heavy polypeptide): Nefh<tm1Dwc>/Nefh<tm1Dwc> PMID:9763429
- Fgf13 (fibroblast growth factor 13): Fgf13<em1Xuzh>/Y PMID:34184986
- Ncald (neurocalcin delta): Ncald<tm1.1(KOMP)Vlcg>/Ncald<tm1.1(KOMP)Vlcg> PMID:30853885; Ncald<tm1.1(KOMP)Vlcg>/Ncald<+> PMID:30853885
- Kif26a (kinesin family member 26A): Kif26a<tm1.1Noh>/Kif26a<tm1.1Noh> PMID:19914172
- Fezf1 (Fez family zinc finger 1): Fezf1<tm1Taku>/Fezf1<tm1Taku> PMID:19479999
- Rhoq (ras homolog family member Q): Rhoq<tm1b(EUCOMM)Hmgu>/Rhoq<tm1b(EUCOMM)Hmgu> PMID:33156548
- Sema7a (sema domain, immunoglobulin domain (Ig), and GPI membrane anchor, (semaphorin) 7A): Sema7a<tm1Alk>/Sema7a<tm1Alk> PMID:12879062
- Nfia (nuclear factor I/A): Nfia<tm1Rmg>/Nfia<tm1Rmg> PMID:12514217
- Celf2 (CUGBP, Elav-like family member 2): Celf2<tm1.1Yjin>/Celf2<tm1.1Yjin> PMID:27253061
- Map1b (microtubule-associated protein 1B): Map1b<tm1Prop>/Map1b<tm1Prop> PMID:15306655
- Srrm4 (serine/arginine repetitive matrix 4): Srrm4<tm1b(EUCOMM)Wtsi>/Srrm4<tm1b(EUCOMM)Wtsi> PMID:25838543
- Ntrk1 (neurotrophic tyrosine kinase, receptor, type 1): Ntrk1<em1Krvl>/Ntrk1<em1Krvl> PMID:36730190
- Hspa5 (heat shock protein family A (Hsp70) member 5): Hspa5<baffled>/Hspa5<baffled> PMID:22821687
- Mesp2 (mesoderm posterior 2): Mesp2<tm1Ysa>/Mesp2<tm1Ysa> PMID:9242490
- Thap1 (THAP domain containing, apoptosis associated protein 1): Thap1<tm1.2Meeh>/Thap1<tm1.2Meeh> PMID:26376866; Thap1<tm1.1Meeh>/Thap1<tm1.2Meeh> PMID:26376866
- Rtn4 (reticulon 4): Rtn4<Gt715Lex>/Rtn4<Gt715Lex> PMID:18334965
- Kif2a (kinesin family member 2A): Kif2a<tm1Noh>/Kif2a<tm1Noh> PMID:12887924
- Nmnat2 (nicotinamide nucleotide adenylyltransferase 2): Nmnat2<Gt(EUCE0262a08)Hmgu>/Nmnat2<Gt(EUCE0262a08)Hmgu> PMID:23946398
- L1cam (L1 cell adhesion molecule): L1cam<tm1Sor>/Y PMID:9580664
- Chn1 (chimerin 1): Chn1<tm1.1Abet>/Chn1<tm1.1Abet> PMID:17785182; Chn1<tm2Abet>/Chn1<tm2Abet> PMID:17785182
- Silc1 (sciatic injury induced lincRNA upregulator of SOX11): Silc1<em1Uli>/Silc1<em1Uli> PMID:30401432
- Met (met proto-oncogene, receptor tyrosine kinase): Met<tm1Cpo>/Met<tm1Cpo> PMID:21813676
- Lepr (leptin receptor): Lepr<db>/Lepr<db> PMID:16522636
- Cdk5r1 (cyclin dependent kinase 5, regulatory subunit 1): Cdk5r1<tm1Lht>/Cdk5r1<tm1Lht> PMID:23064382
- Enpp2 (ectonucleotide pyrophosphatase/phosphodiesterase 2): Enpp2<tm1.1Vart>/Enpp2<tm1.1Vart> PMID:20079728
- Chst14 (carbohydrate sulfotransferase 14): Chst14<tm1.1Msch>/Chst14<tm1.1Msch> PMID:23360803
- Nr4a3 (nuclear receptor subfamily 4, group A, member 3): Nr4a3<tm1Omc>/Nr4a3<tm1Omc> PMID:15456880
- Pax2 (paired box 2): Pax2<tm1Pgr>/Pax2<tm1Pgr> PMID:8951055
- Nucleolin (nucleolin multifunctional protein): Ncl<em1Mfz>/Ncl<+> PMID:34515347
- Bax (BCL2-associated X protein): Bax<tm1Sjk>/Bax<tm1Sjk> PMID:15836427
- Dlx5 (distal-less homeobox 5): Dlx5<tm1Jlr>/Dlx5<tm1Jlr> PMID:10433912
- Cntf (ciliary neurotrophic factor): Cntf<tm1Mpin>/Cntf<tm1Mpin> PMID:19906980

Further genes annotated to more specific terms (7):
Ephb2 Syn3 Stmn2 Cdk14 Litchi Nrn1 Zfyve26
